Organism: Mus musculus
Source: Alliance of Genome Resources disease annotations
Evidence codes: IEA electronic annotation; TAS traceable author statement

Associated genes (2):
- Cad (carbamoyl-phosphate synthetase 2, aspartate transcarbamylase, and dihydroorotase): implicated via orthology, IEA based on pyr-1 (Cel)
- Cps1 (carbamoyl-phosphate synthetase 1): implicated, TAS (Cps1<tm1Mw>) PMID:9862865 | implicated via orthology, IEA based on CPS1 (Hsa)

Disease: carbamoyl phosphate synthetase I deficiency disease
A urea cycle disorder that involves accumulation of ammonia in the blood.
Identifier: DOID:9280
Synonyms: Carbamoyl Phosphate Synthase (Ammonia) Deficiency Disease; carbamoyl phosphate synthase 1 deficiency; carbamoyl phosphate synthase 1 deficiency disease; Carbamoyl Phosphate Synthase 1 Deficiency Disease (Ornithine Carbamoyl Phosphate Deficiency); CARBAMOYL-PHOSPHATE SYNTHASE I DEFICIENCY; Carbamoyl-Phosphate Synthase I Deficiency Disease (Ornithine Carbamoyl Phosphate Deficiency)
Parent terms: is a autosomal recessive disease; is a mitochondrial metabolism disease; is a urea cycle disorder
